# cholestasis, progressive familial intrahepatic, 13

Organism: Homo sapiens
Source: GenCC gene-disease validity submissions

Genes (1):
- PSKH1 (protein serine kinase H1): strong (autosomal recessive, PanelApp Australia) PMID:39132680; moderate (autosomal recessive, G2P) PMID:39132680

Identifier: MONDO:0975807
